Set: H3K9me3_Breast vHMEC
Species: Homo sapiens
Database: Harmonizome dataset Roadmap Epigenomics Histone Modification Site Profiles
Set type: histone modification site profile
Association: gene-histone modification site profile associations by modification of histone near gene in cell or tissue
Measurement: histone DNA-binding by ChIP-seq

Genes (36):
ARHGAP39 COX7B DACH2 DELEC1 LCN9 LILRB4 LOC285593 LOC648987 LRIF1 MAGEC1 MIR105-2 MIR323B MIR3689A MIR3689B MIR3689D2 MIR3689E MIR3689F MIR379 MIR4328 MIR433 MIR524 MIR561 MTRNR2L7 NOS3 OR10H3
OR10H4 OR2C3 OR4K17 PGK1 PRAMEF4 ROCK1P1 SBF1P1 SNORA11B SNX16 SSX5 TREML3P
